Organism: Homo sapiens
Source: Harmonizome dataset HPO Gene-Disease Associations
Set type: phenotype
Association: gene-phenotype associations by mapping disease genes to disease phenotypes
Measurement: association by data aggregation

Genes (12):
TRAPPC2, RNU4ATAC, MATN3, KIF22, ADAMTSL2, COL2A1, CHST3, COL11A2, IFT140, PLOD3, SMARCAL1, CDC6

Gene list: absent epiphyses
Link: http://compbio.charite.de/hpoweb/showterm?id=HP:0010577
